Organism: Homo sapiens
Source: GTRD 20.06
Method: at least one ChIP-seq meta-cluster of the factor in the promoter, -1000 to +100 bp from the transcription start site

Bound genes (1571):
AAGAB, AAMP, AARS1, ABCA11P, ABCA7, ABCB8, ABHD17B, ABHD2, ABHD8, AC002310.2, AC004771.4, AC005523.1, AC005759.1, AC005786.2, AC007923.1, AC008572.1, AC010271.2, AC011473.3, AC011498.1, AC013394.1, AC013565.3, AC015849.2, AC018653.3, AC020922.4, AC022098.4,
AC022188.1, AC023347.1, AC024651.2, AC027307.1, AC034102.3, AC069185.1, AC073263.2, AC074050.2, AC078909.1, AC083880.1, AC084125.1, AC087388.1, AC093249.2, AC093503.1, AC103724.3, AC105137.2, AC125494.1, AC126175.2, AC145285.6, ACAP2, ACAT2, ACBD4, ACO2, ACOT8, ACTG1P25,
ACTL6A, ACTN1, ACTN1-DT, ACYP1, AD000671.3, ADAD2, ADAMTSL5, ADD1, ADGRD1, ADPRHL1, AEN, AF129075.2, AFF1, AFMID, AGBL5, AGPAT1, AGPAT5, AHCYL2, AHSA1, AIDA, AIRIM, AK2, AKAP8, AKAP8L, AKIRIN2,
AKR1E2, AL008635.1, AL034428.1, AL034548.1, AL080276.2, AL109811.4, AL137802.2, AL138966.2, AL139288.1, AL158152.2, AL355001.2, AL451085.1, AL731577.2, ALDH4A1, ALKBH6, ALKBH7, ANAPC15, ANAPC5, ANKFY1, ANKHD1, ANKHD1-DT, ANKHD1-EIF4EBP3, ANKRD11, ANKRD16, ANKRD23,
ANKRD27, ANKRD28, ANKRD39, ANKRD54, ANKZF1, ANP32A, ANP32E, AP001432.1, AP005329.3, AP1G1, AP2A1, AP2S1, AP3M2, APC2, APTR, ARB2A, AREL1, ARF3, ARHGAP19, ARHGAP19-SLIT1, ARHGEF10, ARID4A, ARID4B, ARL13B, ARL16,
ARL4A, ARL6IP6, ARMC1, ARMH1, ARMH4, ARPC3, ARPC4, ARPC4-TTLL3, ARRDC4, ARVCF, ASAH1, ASPM, ATF7, ATF7-NPFF, ATF7IP2, ATG101, ATG16L2, ATG3, ATG4C, ATG9A, ATP5F1B, ATP5IF1, ATP5MC1, ATP5PD, ATP6AP1,
ATP6AP1-DT, ATP6AP2, ATP8A1, ATP8B3, ATPAF2, ATXN2L, AURKA, BABAM1, BAHD1, BAIAP3, BANP, BAZ1B, BBS12, BBX, BCAS3, BCCIP, BCL2L1, BCL6, BIVM, BLOC1S3, BLZF1, BMAL1, BOD1, BORA, BPGM,
BRCA1, BRIP1, BROX, BTD, BUB1, BUB3, BZW1, C10orf143, C17orf58, C19orf81, C1orf216, C1QTNF6, C21orf58, C22orf39, C3orf18, C5orf22, C9orf85, CA11, CABIN1, CACNA1G, CALCOCO1, CALM3, CALN1, CALR, CAMTA1,
CANX, CARS2, CASP8AP2, CAT, CBLN1, CBX3, CBX5, CBX8, CBY1, CCDC137, CCDC144NL, CCDC148, CCDC159, CCDC163, CCDC174, CCDC61, CCDC66, CCDC77, CCHCR1, CCNB1, CCNB1IP1, CCNB2, CCNF, CCNJ, CCNK,
CCNL2, CCT3, CCT7, CCZ1, CCZ1B, CCZ1P1, CD101-AS1, CD70, CDC23, CDC25C, CDC45, CDCA2, CDCA3, CDCA7, CDCA7L, CDCA8, CDIPT, CDIPTOSP, CDK1, CDK11A, CDK11B, CDK12, CDK16, CDK2AP2, CDKL3,
CDKN3, CDON, CDR2, CDR2-DT, CEBPG, CENPA, CENPE, CENPF, CENPK, CENPM, CENPN, CENPQ, CENPX, CEP131, CEP164, CEP192, CEP295, CEP41, CEP44, CEP68, CEP89, CEP95, CETN2, CFAP20, CFAP221,
CFAP43, CFAP96, CGGBP1, CHAF1A, CHCHD2, CHCHD6, CHD6, CHD9, CHEK2, CHLSN, CHMP4B, CHRNB1, CIC, CIT, CKAP2, CKAP2-DT, CKAP2L, CKAP5, CKS1B, CKS2, CLHC1, CLK3, CLPB, CLSTN3, CLUHP3,
CMC2, CNEP1R1, CNNM3, CNOT1, CNOT3, CNPY3, COASY, COL23A1, COMMD6, COPE, COPS3, COPS5, COPS7B, COPZ1, COQ7, COQ7-DT, COQ8A, COTL1, COX6B1, COX7C, CPEB4, CPSF2, CREB3L3, CREB3L4, CREBRF,
CRTC2, CSE1L-DT, CSPP1, CSTF1, CTPS1, CTTNBP2NL, CUL2, CYB5A, CYB5B, CYB5R5, CYLD, CYP2R1, CYTH2, DAP3, DAPK3, DAZAP2, DCAF11, DCAF15, DCAF4, DCAF7, DCP2, DCTN4, DCUN1D3, DCUN1D4, DDA1,
DDIAS, DDIT3, DDOST, DDX19B, DDX23, DDX39A, DDX49, DDX5, DDX50, DDX54, DEDD2, DEF8, DENR, DERL3, DGAT2, DGAT2-DT, DHCR24, DHCR7, DHCR7-DT, DHFR2, DHRS2, DHX38, DICER1, DICER1-AS1, DISP3,
DLGAP5, DMXL1, DNAAF3, DNAAF6, DNAI3, DNAJB5, DNAJB5-DT, DNAJC11, DNAJC28, DNM2, DOHH, DOLPP1, DPH2, DRC3, DROSHA, DUSP10, DYNC1I2, DYNLL1, E2F3, EBP, ECT2, EDEM3, EDF1, EED, EEF1D,
EEF1E1, EEFSEC, EFCAB11, EFCAB6, EFCAB6-DT, EFNB2, EHD4, EIF2AK3, EIF2AK3-DT, EIF5, ELAC2, ELMO2, ELOC, ELP4, EMC9, EME1, EML2, ENSA, ENSG00000120709, ENSG00000133961, ENSG00000152926, ENSG00000166272, ENSG00000171483, ENSG00000171570, ENSG00000174840,
ENSG00000182912, ENSG00000186184, ENSG00000187172, ENSG00000196826, ENSG00000197912, ENSG00000203709, ENSG00000206145, ENSG00000213904, ENSG00000214106, ENSG00000214796, ENSG00000215067, ENSG00000215146, ENSG00000215790, ENSG00000223734, ENSG00000224032, ENSG00000224311, ENSG00000224786, ENSG00000225055, ENSG00000225760, ENSG00000227110, ENSG00000227775, ENSG00000229539, ENSG00000230310, ENSG00000230832, ENSG00000233098,
ENSG00000233203, ENSG00000233836, ENSG00000234494, ENSG00000236200, ENSG00000237436, ENSG00000245281, ENSG00000248101, ENSG00000249359, ENSG00000249494, ENSG00000249572, ENSG00000249898, ENSG00000251111, ENSG00000254791, ENSG00000255139, ENSG00000255292, ENSG00000255507, ENSG00000255835, ENSG00000256151, ENSG00000256209, ENSG00000256407, ENSG00000256566, ENSG00000259053, ENSG00000259316, ENSG00000260475, ENSG00000260519,
ENSG00000260927, ENSG00000261067, ENSG00000261202, ENSG00000261242, ENSG00000262481, ENSG00000262879, ENSG00000264187, ENSG00000264920, ENSG00000265818, ENSG00000266969, ENSG00000267001, ENSG00000267002, ENSG00000267148, ENSG00000267261, ENSG00000267265, ENSG00000267268, ENSG00000267282, ENSG00000267334, ENSG00000268400, ENSG00000268790, ENSG00000268858, ENSG00000268889, ENSG00000268975, ENSG00000269110, ENSG00000269307,
ENSG00000269476, ENSG00000269590, ENSG00000272822, ENSG00000272869, ENSG00000272888, ENSG00000273340, ENSG00000273345, ENSG00000273654, ENSG00000274259, ENSG00000275198, ENSG00000278200, ENSG00000279601, ENSG00000282988, ENSG00000283635, ENTPD1-AS1, EP400P1, ERCC2, ERCC5, ERCC6L2, ERCC6L2-AS1, ERCC8, ERI2, ERI3, ERP44, ERV3-1,
ESCO2, ETF1, ETV5, EVI5L, EWSR1, EXOC4, EXOSC1, EZH2, F11R, FAAP24, FADS2, FAHD1, FAM117A, FAM156A, FAM168A, FAM204A, FAM222B, FAM227A, FAM32A, FAR1, FASTKD3, FBH1, FBXL19, FBXL9P, FBXO24,
FBXO33, FBXO5, FBXO8, FBXW11, FCF1, FCHO1, FDFT1, FDPS, FEM1A, FEN1, FER, FGD5-AS1, FGD6, FGF7, FHIT, FICD, FKBP14, FKBP8, FLAD1, FLCN, FMN1, FNBP4, FO704657.1, FOS, FOXK2,
FRAT1, FRG1, FRG1-DT, FRYL, FTSJ3, FUS, FUT8, FYN, G3BP1, GACAT1, GATAD2A, GATAD2B, GATB, GBA1LP, GBF1, GDF11, GGCT, GGPS1, GID4, GIPC1, GLA, GLCCI1, GLO1, GLRX5, GLTC1,
GNA12, GNB2, GOLGA3, GOLGB1, GOLPH3L, GOLT1B, GOT1, GOT1-DT, GPR108, GPR137C, GRIPAP1, GRK4, GSK3B, GSK3B-DT, GSPT1, GTF2A1, GTF2A1-AS1, GTF2E1, GTF2H4, GTPBP1, GTPBP3, GTPBP6, H2AC11, H2AC12, H2AC15,
H2AC25, H2AC4, H2AC7, H2AX, H2AZ2, H2AZ2-DT, H2BC11, H2BC12, H2BC15, H2BC26, H2BC7, H3-3B, H3C12, H4C11, H4C12, H4C2, H4C3, H4C4, H4C5, H4C8, HACL1, HAGH, HAPSTR1, HAUS8, HBP1,
HDAC4, HDAC4-AS1, HDAC8, HDDC2, HDGFL2, HERC3, HES1, HGS, HIKESHI, HINFP, HINT2, HIRA, HJURP, HLA-F-AS1, HLTF, HMG20A, HMGB1, HMGCS1, HMGN3, HMMR, HNRNPA1, HNRNPA2B1, HNRNPAB, HNRNPC, HNRNPH2,
HNRNPK, HNRNPL, HNRNPR, HNRNPUL1, HNRNPUL2, HNRNPUL2-BSCL2, HOMEZ, HRAS, HSCB, HSF2, HSP90B1, HSPA5, HSPA5-DT, HSPA8, HSPB6, HSPBAP1, HYAL2, HYCC1, HYCC2, IARS1, IBTK, ID2, ID2-AS1, IFRD2, IFT27,
IFT52, IK, IL10RA, IL23A, IL6ST, IL6ST-DT, ILF2, ILF3, ILF3-DT, IMMP1L, INCENP, ING1, ING4, INPP5B, INTS3, INTS4, INVS, IP6K1, IQCH, IREB2, ISCA2, ISLR2, ISOC2, JMJD6, JPT1,
JPT2, JUP, KANK3, KANSL1, KANSL2, KAT6B, KAT7, KATNB1, KBTBD4, KCNAB2, KCNH5, KCNQ1OT1, KCTD10, KCTD2, KCTD7, KCTD9, KDM4B, KHSRP, KIAA0319L, KIF18B, KIF1B, KIF9, KLF10, KLF5, KLF6,
KLHDC10, KLHDC9, KLHL18, KLHL25, KLHL28, KLHL6, KMT5C, KPNA2, KPNA4, KPNB1, KPNB1-DT, KRABD5, LAMP1, LAMTOR2, LAMTOR4, LANCL2, LARS1, LCA5, LCMT1, LCMT1-AS1, LEMD3, LENG1, LIN37, LINC00240, LINC00642,
LINC00856, LINC01257, LINC01287, LINC01511, LINC01572, LINC01756, LINC02210, LINC02210-CRHR1, LLPH, LLPH-DT, LMAN2, LMBR1L, LMCD1, LMNTD2, LMO4, LNX2, LOC100652758, LOC101927572, LOC101928782, LOC105274304, LOC105370532, LOC105372430, LOC105377134, LOC105379109, LOC107985532,
LOC124901355, LOC124901449, LOC124904631, LOC124904795, LOC791091, LRCH4, LRP4-AS1, LRPPRC, LRRC28, LRRC41, LRRC45, LRRC74B, LSM4, LTBP4, LTN1, LYPLA2, LYRM1, MACO1, MAEA, MAF1, MAGI3, MANF, MAOA, MAP3K3, MARCHF2,
MAT2A, MATCAP1, MAU2, MBD6, MBOAT2, MBTD1, MCM3, MCM5, MDC1, MDH2, MED19, MED24, MED29, MED30, MED8, MEIS1, MEIS2, METTL13, METTL17, METTL23, MFSD12, MGRN1, MIA, MIA2, MIA2-AS1,
MIR22HG, MIR301B, MIR3143, MIR3181, MIR4479, MIR4999, MIR5188, MIR638, MLEC, MMAB, MMACHC, MMUT, MNMIP1, MORN4, MOSPD3, MPHOSPH8, MPND, MPP2, MPRIP, MPV17L2, MPZL1, MRPL18, MRPL20-AS1, MRPL24, MRPL27,
MRPL37, MRPL50, MRPS12, MRPS18B, MRPS30, MRPS30-DT, MSANTD4, MSH2, MSL3, MSMO1, MSTO1, MTCH1, MTERF3, MTFR2, MTHFD2, MTMR12, MTMR4, MTMR9, MTOR, MTR, MTRR, MVD, MVK, MXD4, MYH10,
MYL11, MYL12A, MYO9B, MZT1, NAA60, NABP2, NAIF1, NAP1L4, NARF, NARF-AS2, NARS1, NBR1, NCDN, NCK2, NCOA2, NDUFA2, NDUFAF2, NDUFAF8, NDUFB1, NDUFB11, NDUFB3, NDUFS3, NDUFS8, NEK10, NEK3,
NELFE, NEMP1, NF2, NFATC2IP, NFKBIB, NFYA, NGDN, NIPAL3, NLGN2, NLK, NME7, NOL6, NOP14, NOSIP, NPC2, NPHP4, NR2C2, NR2F2-AS1, NR6A1, NRAV, NRDC, NRL, NSDHL, NSFL1C, NSUN3,
NSUN5, NUBP2, NUCB2, NUCKS1, NUDCD2, NUDT13, NUDT16, NUDT16-DT, NUDT2, NUDT21, NUP62CL, NUP98, NXT2, OARD1, OGFOD1, OIP5-AS1, OLMALINC, ONECUT2, OR1AB1P, ORC2, ORMDL2, OSBPL9, OSTC, OTUB2, OXLD1,
P4HB, PABPN1, PACSIN2, PAF1, PAIP2B, PAN2, PANK2, PARP16, PARP3, PASK, PAXIP1, PAXIP1-DT, PC, PCGF3-AS1, PCLAF, PCNT, PCSK4, PDCL, PDE6D, PDIA4, PDIA6, PDK2, PDP2, PDXDC1, PDXDC2P,
PDXDC2P-NPIPB14P, PDXP, PDXP-DT, PEAK1, PER1, PER2, PET100, PEX1, PFDN4, PGAP2, PGD, PGK1, PGP, PHB1, PHF12, PHF5A, PHPT1, PHRF1, PHTF2, PIF1, PIGN, PIN1, PIN1-DT, PIPOX, PKNOX1,
PKP4, PLA2G15, PLA2G4E-AS1, PLAC1, PLCL1, PLEKHA8, PLPBP, PMEL, PMF1, PMF1-BGLAP, PMVK, PNKD, PNN, PNPO, POGLUT2, POLG, POLG-DT, POLR1A, POLR1G, POLR2I, POLR3K, PPIA, PPM1B, PPP1R10, PPP1R13L,
PPP1R3F, PPP1R7, PPP2R5A, PPP2R5E, PPP5D1P, PPP6R3, PPWD1, PQBP1, PRADC1, PRCP, PRDM2, PRKACA, PRKCE, PRKCI, PRMT1, PROSER3, PRPF31, PRPF40A, PRR11, PRR14, PRRG2, PRSS3, PSAT1, PSIP1, PSMA3-AS1,
PSMA5, PSMB3, PSMC5, PSMD4, PTBP1, PTCD3, PTDSS1, PTMA, PTP4A2, PTRH1, PWWP2A, PXMP4, PYCR2, QRSL1, R3HDM1, RAB11B, RAB11B-AS1, RAB28, RAB39A, RAB3A, RAB3D, RAB40B, RAB4B, RAB5B, RAB5C,
RAB8A, RABL3, RACGAP1, RAD54L, RALB, RALGPS1, RAP2B, RASSF7, RBL2, RBM10, RBM27, RBM27-POU4F3, RBM3, RBM39, RBM4, RBM42, RBM48, RC3H2, RCL1, RCN2, RECQL, REEP6, RELCH, RERE, RFC1,
RFWD3, RFX1, RFX2, RGS9BP, RHBDD3, RHCE, RHPN1, RHPN1-AS1, RIMBP2, RIOK2, RITA1, RMI1, RMND5A, RNASEK, RNASEK-C17orf49, RND1, RNF121, RNF13, RNF167, RNF181, RNF26, RNF34, RNF5, RNF6, RNFT1,
RNFT1-DT, RNFT2, RNU2-17P, RNVU1-15, RNVU1-19, RNVU1-26, ROGDI, RP2, RPL18A, RPL19, RPL32, RPL32P3, RPL38, RPL6, RPS11, RPS15AP37, RPS19, RPS26, RPS27A, RPS3A, RPS7, RRBP1, RRP9, RSBN1L, RTN4,
RTN4IP1, RTP4, RTRAF, RUMY1, RUMY2, RUVBL1, SACK1D, SAMTOR, SAP130, SAP30L, SAP30L-AS1, SAPCD2, SARNP, SARS2, SAXO6, SBNO1-AS1, SCAI, SCAMP2, SCYL3, SDHD, SELENOO, SELENOW, SEPTIN6, SERTAD1, SERTAD2,
SETD3, SETD5, SFPQ, SFXN5, SHARPIN, SHC1, SHKBP1, SIN3A, SIRT2, SKA2, SKIC2, SLC11A2, SLC17A7, SLC25A11, SLC25A19, SLC25A25, SLC25A28, SLC25A42, SLC25A53, SLC26A2, SLC2A8, SLC35A5, SLC35F2, SLC39A1, SLC39A3,
SLC43A2, SLC46A3, SLC49A4, SMARCA2, SMARCE1P5, SMC3, SMIM12, SMIM7, SMPD4P1, SMTN, SMUG1, SMYD3, SNAI3-AS1, SNHG10, SNORA13, SNORD59A, SNRNP25, SNRNP40, SNRPB2, SNRPE, SNRPF, SNRPF-DT, SNX11, SNX12, SNX16,
SNX32, SOD2, SORT1, SP1, SP2, SP3, SPAG7, SPC24, SPC25, SPNS1, SPRING1, SPRYD3, SPSB3, SPTLC2, SRGAP2, SRGAP2C, SRI, SRP19, SRP9, SS18, SSR3, SSR4, SSX1, SSX3, ST3GAL2,
ST3GAL3, STAG3L1, STAG3L3, STAP2, STARD3NL, STARD4, STARD7, STAT3, STIP1, STK11, STK11IP, STK35, STK40, STPG1, STRIP1, STT3A, STT3A-AS1, STX4, STX5-DT, STXBP5-AS1, STYXL1, SUCO, SUGP1, SUN1, SYF2,
SZT2, TADA3, TAF15, TAF2, TAFA2, TANGO2, TARDBP, TARS1, TARS2, TASOR2, TBC1D10B, TBC1D17, TBC1D22B, TBCB, TCAM1P, TCERG1, TCF19, TCP1, TCP11L2, TCTN3, TDP1, TDRKH, TDRKH-AS1, TEDC1, TEPSIN,
TESK2, TFPT, THAP8, THUMPD3-AS1, TICRR, TIGD5, TIMM17B, TIMM8B, TK1, TLE6, TM9SF4, TMBIM6, TMEM115, TMEM160, TMEM161A, TMEM167A, TMEM205, TMEM208, TMEM217, TMEM218, TMEM248, TMEM256, TMEM258, TMEM260, TMEM38A,
TMEM45A, TMEM45B, TMEM53, TMEM60, TMEM70, TMEM94, TMEM97, TMPO, TMPOP2, TMTC4, TMX2, TMX2-CTNND1, TNPO2, TNPO3, TNRC6B, TOGARAM1, TOM1L2, TOMM40, TOMM40L, TOP2A, TOP2B, TP53BP1, TPD52L2, TPI1P2, TPRA1,
TPRN, TPST1, TPX2, TRABD-AS1, TRAF2, TRAFD1, TRAPPC6A, TRIM11, TRIM59, TRIM59-IFT80, TRIM68, TRIOBP, TRIP10, TSACC, TSPAN15, TSPAN31, TSPYL6, TTBK2, TTC16, TTC23, TTC41P, TTC9C, TTF2, TTLL5, TTLL7,
TUBB4B, TUBGCP5, TULP3, TXNDC16, TXNIP, TXNL4B, TYK2, UBA1, UBALD2, UBC, UBE2B, UBE2I, UBE2Q1, UBE3B, UBQLN4, UBR2, UFC1, UFD1, UFD1-AS1, UFSP2, UGP2, UIMC1, UNG, UQCRC2, UQCRH,
UROS, USF3, USP1, USP15, USP5, UTP18, UVRAG, VARS2, VBP1, VCP, VEZT, VIPAS39, VPS4B, WARS1, WBP1, WDCP, WDR25, WDR36, WDR45, WDR6, WDR62, WDR81, WDR83, WDR83OS, WDR89,
WDTC1, WFS1, WHAMM, WRAP53, XAB2, XIST, XNDC1N, XPO1, XRCC3, XRCC4, YBX1, YIF1A, YIPF4, YJU2, YJU2B, YPEL1, YPEL2, YWHAQ, YY1AP1, Z98752.4, ZBED5, ZBED5-AS1, ZBTB18, ZBTB20, ZBTB22,
ZBTB3, ZBTB5, ZBTB9, ZC2HC1C, ZCCHC17, ZDHHC13, ZDHHC16, ZDHHC5, ZDHHC9, ZFHX3-AS1, ZFTRAF1, ZFYVE21, ZKSCAN5, ZMYM2, ZMYM5, ZMYND8, ZNF100, ZNF101, ZNF107, ZNF133, ZNF138, ZNF143, ZNF143-AS1, ZNF169, ZNF175,
ZNF189, ZNF195, ZNF225, ZNF225-AS1, ZNF226, ZNF227, ZNF253, ZNF257, ZNF267, ZNF273, ZNF292, ZNF300, ZNF300P1, ZNF317, ZNF341-AS1, ZNF343, ZNF384, ZNF417, ZNF43, ZNF431, ZNF436, ZNF436-AS1, ZNF493, ZNF519, ZNF526,
ZNF552, ZNF555, ZNF556, ZNF564, ZNF574, ZNF597, ZNF611, ZNF622, ZNF626, ZNF654, ZNF66, ZNF675, ZNF678, ZNF680, ZNF687, ZNF687-AS1, ZNF688, ZNF689, ZNF691, ZNF691-DT, ZNF695, ZNF701, ZNF714, ZNF718, ZNF721,
ZNF724, ZNF726, ZNF736, ZNF738, ZNF77, ZNF774, ZNF775, ZNF785, ZNF8, ZNF8-DT, ZNF8-ERVK3-1, ZNF837, ZNF92, ZNF93, ZRANB3, ZSCAN20, ZSWIM1, ZSWIM3, ZSWIM4, ZWINT, ZZZ3

Factor: ASH1L (ASH1 like histone lysine methyltransferase)
